Organism: Homo sapiens
Source: Enrichr library BioPlex 2017
Set type: proteins that physically interact with the named protein or belong to its complex
Resource: http://bioplex.hms.harvard.edu/

Genes (30):
MRPS7, MRPS23, MRPS31, MRPS34, MRPS5, MRPS28, DAP3, C8orf82, MRPS35, MRPS11, MRPS25, MRPS15, PTCD3, MRPS2, MRPS9, MRPS33, MRPS21, MRPS16, METTL17, MRPS24, MRPS26, MRPS22, MRPS18C, MRPS14, AURKAIP1,
MRPS18B, MRPS10, NOA1, TRMT10B, STRBP

Set: MRPS27
